dopamine biosynthetic process from tyrosine
Gallus gallus, Gene Ontology annotations

The chemical reactions and pathways resulting in the formation of dopamine (3,4-dihydroxyphenylethylamine) from L-tyrosine, via the metabolic precursor 3,4-dihydroxy-L-phenylalanine (L-dopa). Dopamine is a catecholamine neurotransmitter and a metabolic precursor of norepinephrine and epinephrine.

Identifier: GO:0006585
Synonyms: dopamine anabolism from tyrosine; dopamine formation from tyrosine; dopamine synthesis from tyrosine
Parent terms: is a dopamine biosynthetic process
Aspect: biological process
Evidence codes: IBA biological aspect of ancestor

Genes annotated directly (2):
- TH (tyrosine hydroxylase): involved in, IBA
- THL (tyrosine hydroxylase): involved in, IBA
